RIOK3 IDG kinase ARCHS4 coexpression
Homo sapiens, Enrichr library ARCHS4 IDG Coexp

Set type: genes whose expression correlates most with the named gene across public RNA-seq samples
Resource: http://amp.pharm.mssm.edu/archs4

Genes (299):
RESF1, LYL1, RANBP9, RP11-632K20.7, MPIG6B, LNPEP, WASHC2C, BACH1, UIMC1, SKAP2, RUFY1, E2F2, WDR26, HEMGN, SETX, SLC14A1, JAK2, LPIN2, AHSP, TRANK1, ERMAP, DDX11L9, GRAP2, CABP5, PRKAR2B,
LRRK2, CR1L, HPS1, FBXO9, TANGO2, ACRBP, XRN1, AKAP19, TENT5C, SAMD9, ELOVL7, PTP4A2P2, NT5C3A, GYPC, SMOX, BNIP3L, TRIM40, IGF2R, PF4, TUBB1, GNG11, SP100, TMEM14EP, CYLD, TBCEL,
BCL2L1, VDAC1P6, DOCK8, MIMS2, PIP4K2A, STK4, SMCHD1, OSBP2, IQGAP1, CAVIN2, CFAP161, TREML3P, FOXO3, PTPN18, H2AC6, MIR1199, FRMD3, SWT1, TET2, KIF2A, R3HDM4, KDM7A, SNAP23, RIPOR2, TMEM140,
DPYD, PARP8, GNA13, GOLGA5P1, RNF10, FYB1, GVINP1, USP15, AP000769.1, ANKRD44, IFIT1B, UBE2H, MAX, E2F6P4, LIMS1, STMP1, LYST, MARCHF2, DCAF12, NAT8B, TMCC2, MCL1, PF4V1, LGALS12, WTAPP1,
MCTP2, DDX60L, ANK1, SHOC1, SELP, TREML1, PPBPP2, ZNF185, HBM, SUSD1, CXCR2P1, KIF28P, UBXN6, MORC3, SLC25A39, RP11-578F21.9, PPM1A, MFAP3L, MXI1, SLFN14, RAB2B, INSYN2B, THEM5, ALOX12, ATM,
MBNL1, IRF2, ST6GALNAC4, DOCK2, SIAH2, MARCHF8, MBNL3, MMD, EPB41, FOXO4, C9orf78, GPX1, FAXDC2, SCGB1C1, BLVRB, OPTN, FRMD1, RAB27B, RNF11, SMIM5, HBQ1, GP6, TRIP12, DDX11L10, YBX3,
MPP1, SLC25A37, VSIG2, BTN3A1, LRRC37A15P, RP3-370M22.8, TSPO2, DOCK5, KAT2B, MAP3K7CL, GBP2, ERBIN, ABC13-47656900H15.1, HACD4, NCBP2L, DOCK11, PIM1, MTPN, TUT7, TMEM40, UTRN, OR2W3, PPBP, DMTN, BPGM,
PCGF5, GP9, RP11-686D22.10, GCOM1, BAG1, XK, ELF1, DDX11L2, MINDY1, XPO7, SCGB1C2, CA1, CLEC1B, RGS18, ISCA1P1, CTB-133G6.1, IFIT6P, GSPT1, CDC34, HECA, USP12, CCNDBP1, PTPRC, AHNAK, FGL2,
TRAK2, SMG1P2, SH3BGRL2, LYN, CTSA, RABGAP1L, NCOA4, RNF149, TRIM58, GPCPD1, VCPIP1, STARD5, NIBAN1, DAPP1, AQP10, MXD1, STRADB, PTGS1, CMTM5, CA2, MFSD1, MTND5P24, TRIM10, ISCA1, ADIPOR1,
CLEC12A, CREBRF, PICALM, WIPF1, LY6G6D, ANKRD22, UBR2, WNK1, ITSN2, TAL1, HBB, WHAMMP2, RP11-1180F24.1, DDX11L1, SPATA20P1, KLF3, BEND2, SH3GLB1, GP1BA, EPB42, CR1, COX6B1P4, HBD, GFI1B, BBOF1,
EIF2AK1, PTCRA, CFLAR, SORL1, GMPR, NSUN3, ITGB3, MKRN1, SELENBP1, RGS10, PHOSPHO1, GLRX5, GSTA6P, MICAL2, MAP3K1, RBM38, DAOA, TMEM154, FO538757.2, YOD1, ZIM2, ANO6, TLR4, ZZEF1, PTPRJ,
F13A1, PPP3R1, TCP11L2, MARF1, ITGA4, FBXO7, ASCC2, CTSS, FRG2C, PARP14, MAP2K3, HERC1, AKAP13, TLR1, GYPA, RSU1, ALAS2, FECH, TLN1, SSH2, ATP11B, RBBP8P1, LY6G6F, AC017035.2
